sperm
Danio rerio, ZFIN single-gene phenotypes, by affected structure or process

A mature male germ cell that develops from a spermatid.

Identifier: ZFA:0009006
Synonyms: sperm cell; spermatozoid; spermatozoon
Parent terms: is a germ line cell
Aspect: zebrafish anatomy

Genes whose perturbation gives this phenotype (41):
- amh (anti-Mullerian hormone): (decreased amount) amh<ihb397/ihb397> (AB) ZDB-PUB-170913-7; (decreased amount) amh<ihb398/ihb398> (AB) ZDB-PUB-170913-7; (decreased amount) amh<umo17/umo17> ZDB-PUB-200804-6
- ar (androgen receptor): (decreased cellular motility) ar<ihb1225/ihb1225> (AB) ZDB-PUB-180601-5
- atm (ATM serine/threonine kinase): (absence of anatomical entity) atm<zf3863/zf3863> (TU) ZDB-PUB-220226-4
- blm (BLM RecQ like helicase): (decreased amount) blm<elu10/elu10> (AB) ZDB-PUB-220420-2; (decreased amount) blm<kh53/kh53> ZDB-PUB-210815-5
- bmpr1bb (bone morphogenetic protein receptor type 1Bb): (absent) bmpr1bb<sw40/sw40> ZDB-PUB-110727-1
- ccdc57 (coiled-coil domain containing 57): (flagellated sperm motility decreased process quality) ccdc57<zf4094/zf4094> (AB) ZDB-PUB-230122-6; (flagellated sperm motility decreased process quality) ccdc57<zf4095/zf4095> (AB) ZDB-PUB-230122-6
- cdk1 (cyclin dependent kinase 1): (aneuploid) cdk1<zf4070/+> (AB) ZDB-PUB-240908-10; (decreased amount) cdk1<zf4070/+> (AB) ZDB-PUB-240908-10; (diploid) cdk1<zf4070/zf4070> (AB) ZDB-PUB-230605-31; 3 more
- cdk4 (cyclin dependent kinase 4): (increased amount) cdk4<umb8/umb8> ZDB-PUB-190215-15
- cyp11a1.2 (cytochrome P450 family 11 subfamily A member 1, tandem duplicate 2): (decreased amount) cyp11a1.2<ihb317/ihb317> (AB) ZDB-PUB-211222-9
- cyp17a1 (cytochrome P450 family 17 subfamily A member 1): (increased amount) cyp17a1<ihb144/ihb144> (AB) ZDB-PUB-180913-14
- dcst1 (DC-STAMP domain containing 1): (absent) dcst1<vbc14/vbc14> (AB/TL) ZDB-PUB-220409-8; (sperm head spatial pattern) dcst1<vbc14/vbc14> (AB/TL) ZDB-PUB-220409-8; (sperm head decreased distribution) dcst1<vbc14/vbc14> (AB/TL) ZDB-PUB-220409-8
- dcst2 (DC-STAMP domain containing 2): (decreased amount) dcst2<vbc15/vbc15> (AB/TL) ZDB-PUB-220110-2; (absent) dcst2<vbc15/vbc15> (AB/TL) ZDB-PUB-220409-8; (sperm head plasma membrane absent) dcst2<vbc15/vbc15> (AB/TL) ZDB-PUB-220409-8; 2 more
- dnaaf1 (dynein axonemal assembly factor 1): (decreased amount) dnaaf1<hu255H/+> ZDB-PUB-130425-17
- dnaaf2 (dynein axonemal assembly factor 2): (axoneme decreased amount) dnaaf2<ja104/ja104> (TL) ZDB-PUB-180510-7; (inner dynein arm decreased amount) dnaaf2<ja104/ja104> (TL) ZDB-PUB-180510-7
- dnaaf6 (dynein axonemal assembly factor 6): (axoneme absent) dnaaf6<ja105/ja105> (TL) ZDB-PUB-180510-7; (inner dynein arm decreased amount) dnaaf6<ja105/ja105> (TL) ZDB-PUB-180510-7; (outer dynein arm absent) dnaaf6<ja105/ja105> (TL) ZDB-PUB-180510-7; 3 more
- dnd1 (DND microRNA-mediated repression inhibitor 1): (absent) pu5Tg + MO1-dnd1 ZDB-PUB-151030-11
- epg5 (ectopic P-granules 5 autophagy tethering factor): (decreased amount) epg5<ia31/ia31> ZDB-PUB-190227-20
- foxp3a (forkhead box P3a): (decreased amount) foxp3a<ihb419/ihb419> (AB) ZDB-PUB-201215-4
- gh1 (growth hormone 1): (decreased amount) gh1<umo9/+> (AB) ZDB-PUB-190123-5
- hsf5 (heat shock transcription factor 5): (sperm flagellum decreased length) hsf5<sg41/sg41> (AB) ZDB-PUB-181220-13; (sperm axoneme assembly decreased process quality) hsf5<sg41/sg41> (AB) ZDB-PUB-181220-13; (axoneme malformed) hsf5<sg41/sg41> (AB) ZDB-PUB-181220-13; 3 more
- imo: (non-functional) imo<t30312/t30312> ZDB-PUB-110602-17
- lpar3 (lysophosphatidic acid receptor 3): (decreased amount) lpar3<cy52/cy52> ZDB-PUB-191114-10
- lpgat1 (lysophosphatidylglycerol acyltransferase 1): (decreased cellular motility) lpgat1<zf3666/+> (AB) ZDB-PUB-220506-13; (sperm midpiece loose) lpgat1<zf3666/+> (AB) ZDB-PUB-220506-13; (decreased cellular motility) lpgat1<zf3665/+> (AB) ZDB-PUB-220506-13; 13 more
- mir34a (microRNA 34a): (increased cellular motility) mir34a<hza51/hza51> ZDB-PUB-171214-1
- mlh1 (mutL homolog 1, colon cancer, nonpolyposis type 2 (E. coli)): (absent) mlh1<hu1919/hu1919> (AB/TL) ZDB-PUB-070210-16; (absent) mlh1<hu1919/hu1919> (AB/TL) ZDB-PUB-080227-5; (decreased amount) mlh1<hu1919/hu1919> (TL) ZDB-PUB-080227-5
- pih1d1 (PIH1 domain containing 1): (cellular motility) pih1d1<ja102/ja102> ZDB-PUB-180510-7; (inner dynein arm decreased amount) pih1d1<ja102/ja102> ZDB-PUB-180510-7; (axoneme decreased amount) pih1d1<ja102/ja102> ZDB-PUB-180510-7
- piwil1 (piwi-like RNA-mediated gene silencing 1): (decreased amount) piwil1<hu2410/+>; piwil1<hu2479/+> ZDB-PUB-070424-3
- polg (polymerase (DNA directed), gamma): (viability) polg<sa9574/sa9574> ZDB-PUB-210121-11; (decreased amount) polg<sa9574/sa9574> ZDB-PUB-210121-11
- rad51 (RAD51 recombinase): (absent) rad51<sa23805/sa23805> ZDB-PUB-170518-5
- rbm46 (RNA binding motif protein 46): (absent) rbm46<zf3601/zf3601> ZDB-PUB-210202-22
- sass6 (SAS-6 centriolar assembly protein): (centriole composition) sass6<p37mfa/p37mfa> (AB/TU) ZDB-PUB-071029-7
- smc1b (structural maintenance of chromosomes 1B): (absence of anatomical entity) smc1b<sa24631/+>; smc1b<sa24632/+> (TU) ZDB-PUB-210827-4; (absence of anatomical entity) smc1b<sa24632/sa24632> (TU) ZDB-PUB-210827-4; (absence of anatomical entity) smc1b<sa24631/sa24631> (TU) ZDB-PUB-210827-4
- spaca6 (sperm acrosome associated 6): (decreased amount) spaca6<vbc12/vbc12> (AB/TL) ZDB-PUB-220110-2; (sperm head plasma membrane decreased distribution) spaca6<vbc12/vbc12> (AB/TL) ZDB-PUB-220110-2; (sperm-egg recognition disrupted) spaca6<vbc12/vbc12> (AB/TL) ZDB-PUB-220110-2; 1 more
- sycp1 (synaptonemal complex protein 1): (non-functional) sycp1<t32228/t32228> ZDB-PUB-110602-17
- sycp2 (synaptonemal complex protein 2): (non-functional) sycp2<t31556/t31556> ZDB-PUB-110602-17
- tert (telomerase reverse transcriptase): (absent) tert<sa6541/sa6541> ZDB-PUB-180324-8; (decreased amount) tert<hu3430/hu3430> (AB) ZDB-PUB-160121-1
- tp53 (tumor protein p53): (increased cellular motility) tp53<zdf1/zdf1> ZDB-PUB-180327-18; (increased velocity) tp53<zdf1/zdf1> ZDB-PUB-180327-18
- trpv1 (transient receptor potential cation channel, subfamily V, member 1): (absent) trpv1<ihb141/ihb141> ZDB-PUB-200422-39
- unm_zf3095: (absent) unm_zf3095<zf3095/zf3095> ZDB-PUB-181010-4
- vip (vasoactive intestinal peptide): (decreased cellular motility) vip<zf3996/zf3996> (TU) ZDB-PUB-240711-5
- zbtb24 (zinc finger and BTB domain containing 24): (decreased amount) zbtb24<mk22/mk22> ZDB-PUB-181130-8
